Cell type: Mesodermal progenitor cell, Embryo
Species: Mus musculus
Database: CellMarker 2.0
Papers: Resolving early mesoderm diversification through single-cell expression profiling. Nature 2016 (PMID 27383781)
Tissue: Embryo
Condition: normal

Marker genes (3):
- Wnt3 (WNT family member 3): single-cell sequencing (PMID 27383781)
- Mesp1 (mesoderm posterior 1): single-cell sequencing (PMID 27383781)
- Mixl1 (Mix paired-like homeobox): single-cell sequencing (PMID 27383781)
